CCDC142 (Homo sapiens): relations recorded in curated interaction databases

CCDC142 interacts with DDX39A (BioGRID) [PMID 32393512]; HSPA1A (BioGRID) [PMID 33961781]; HSPA1B (BioGRID) [PMID 33961781]; HSPA1L (BioGRID) [PMID 33961781]; HSPA7 (BioGRID) [PMID 33961781]; HSPA8 (BioGRID) [PMID 33961781]; MUL1 (BioGRID) [PMID 33961781]; OMA1 (BioGRID) [PMID 33961781]; PPP2CA (BioGRID) [PMID 33961781]; TOP3B (BioGRID) [PMID 35748872]; VIRMA (BioGRID) [PMID 29507755].